# Acinar cells

Organism: Homo sapiens
Source: PanglaoDB
Organ: Pancreas
Germ layer: Endoderm

Canonical markers (48):
- ANPEP (alanyl aminopeptidase, membrane)
- CXCL17 (C-X-C motif chemokine ligand 17)
- GSTA2 (glutathione S-transferase alpha 2)
- CTRB1 (chymotrypsinogen B1)
- PLA2G1B (phospholipase A2 group IB)
- OLFM4 (olfactomedin 4)
- SPINK1 (serine peptidase inhibitor Kazal type 1)
- ANGPTL4 (angiopoietin like 4)
- CPA1 (carboxypeptidase A1)
- REG1A (regenerating family member 1 alpha)
- ZG16 (zymogen granule protein 16)
- ALDOB (aldolase, fructose-bisphosphate B)
- SYCN (syncollin)
- CEL (carboxyl ester lipase)
- CPB1 (carboxypeptidase B1)
- PRSS3 (serine protease 3)
- REG1B (regenerating family member 1 beta)
- DUOXA2 (dual oxidase maturation factor 2)
- RNASE1 (ribonuclease A family member 1, pancreatic)
- CPA2 (carboxypeptidase A2)
- LGALS2 (galectin 2)
- RBPJL (recombination signal binding protein for immunoglobulin kappa J region like)
- PTF1A (pancreas associated transcription factor 1a)
- UBD (ubiquitin like modifier D)
- CELA1 (chymotrypsin like elastase 1)
- PDZK1IP1 (PDZK1 interacting protein 1)
- CELA2A (chymotrypsin like elastase 2A)
- CELA3A (chymotrypsin like elastase 3A)
- PRSS2 (serine protease 2)
- REG3A (regenerating family member 3 alpha)
- CFB (complement factor B)
- COXFA4L3 (cytochrome c oxidase associated subunit FA4L3)
- PRSS1 (serine protease 1)
- LYZ (lysozyme)
- CLPS (colipase)
- CTRB2 (chymotrypsinogen B2)
- GSTA1 (glutathione S-transferase alpha 1)
- CELA3B (chymotrypsin like elastase 3B)
- AKR1C3 (aldo-keto reductase family 1 member C3)
- AMY2B (amylase alpha 2B)
- MUC1 (mucin 1, cell surface associated)
- RARRES2 (retinoic acid receptor responder 2)
- KLK1 (kallikrein 1)
- PNLIPRP1 (pancreatic lipase related protein 1)
- CTRC (chymotrypsin C)
- SERPINA3 (serpin family A member 3)
- PNLIP (pancreatic lipase)
- GDF15 (growth differentiation factor 15)
